negative regulation of wound healing (GO:0061045)
Homo sapiens, miEAA, GO Annotations indirect mature

microRNAs (351):
hsa-let-7c-5p, hsa-let-7e-5p, hsa-miR-1-3p, hsa-miR-101-3p, hsa-miR-103a-2-5p, hsa-miR-103a-3p, hsa-miR-106a-5p, hsa-miR-106b-3p, hsa-miR-106b-5p, hsa-miR-107, hsa-miR-10a-5p, hsa-miR-10b-5p, hsa-miR-1184, hsa-miR-1197, hsa-miR-1199-5p, hsa-miR-1206, hsa-miR-1207-3p, hsa-miR-124-3p, hsa-miR-1257, hsa-miR-125a-5p, hsa-miR-125b-5p, hsa-miR-126-3p, hsa-miR-126-5p, hsa-miR-1260b, hsa-miR-1267,
hsa-miR-127-5p, hsa-miR-1273h-3p, hsa-miR-1276, hsa-miR-1277-5p, hsa-miR-1279, hsa-miR-1284, hsa-miR-1289, hsa-miR-129-1-3p, hsa-miR-129-5p, hsa-miR-1304-3p, hsa-miR-1305, hsa-miR-1306-5p, hsa-miR-132-3p, hsa-miR-135b-3p, hsa-miR-138-2-3p, hsa-miR-138-5p, hsa-miR-140-5p, hsa-miR-142-5p, hsa-miR-143-3p, hsa-miR-144-3p, hsa-miR-145-5p, hsa-miR-1468-3p, hsa-miR-148a-3p, hsa-miR-152-3p, hsa-miR-152-5p,
hsa-miR-153-5p, hsa-miR-155-5p, hsa-miR-15a-5p, hsa-miR-15b-5p, hsa-miR-16-5p, hsa-miR-17-5p, hsa-miR-181c-3p, hsa-miR-186-3p, hsa-miR-186-5p, hsa-miR-190a-3p, hsa-miR-1910-3p, hsa-miR-1914-3p, hsa-miR-1915-3p, hsa-miR-192-5p, hsa-miR-193b-3p, hsa-miR-195-3p, hsa-miR-195-5p, hsa-miR-196a-3p, hsa-miR-1976, hsa-miR-199a-3p, hsa-miR-199b-3p, hsa-miR-19a-3p, hsa-miR-203a-3p, hsa-miR-204-3p, hsa-miR-204-5p,
hsa-miR-205-3p, hsa-miR-206, hsa-miR-20a-5p, hsa-miR-20b-5p, hsa-miR-2110, hsa-miR-2113, hsa-miR-215-5p, hsa-miR-216b-3p, hsa-miR-222-5p, hsa-miR-224-5p, hsa-miR-2278, hsa-miR-25-3p, hsa-miR-26b-3p, hsa-miR-298, hsa-miR-301a-3p, hsa-miR-302a-3p, hsa-miR-302a-5p, hsa-miR-302b-3p, hsa-miR-302c-3p, hsa-miR-302d-3p, hsa-miR-302e, hsa-miR-3065-5p, hsa-miR-30a-3p, hsa-miR-30a-5p, hsa-miR-30b-5p,
hsa-miR-30c-1-3p, hsa-miR-30c-2-3p, hsa-miR-30c-5p, hsa-miR-30d-3p, hsa-miR-30d-5p, hsa-miR-30e-3p, hsa-miR-30e-5p, hsa-miR-31-3p, hsa-miR-3122, hsa-miR-3124-3p, hsa-miR-3129-5p, hsa-miR-3134, hsa-miR-3140-3p, hsa-miR-3145-5p, hsa-miR-3148, hsa-miR-3150a-3p, hsa-miR-3152-5p, hsa-miR-3153, hsa-miR-3163, hsa-miR-3184-5p, hsa-miR-3192-5p, hsa-miR-3194-5p, hsa-miR-3198, hsa-miR-32-5p, hsa-miR-320a-3p,
hsa-miR-320b, hsa-miR-320c, hsa-miR-320d, hsa-miR-329-3p, hsa-miR-335-3p, hsa-miR-335-5p, hsa-miR-33a-5p, hsa-miR-33b-5p, hsa-miR-3529-3p, hsa-miR-3609, hsa-miR-362-3p, hsa-miR-3622a-3p, hsa-miR-3622b-3p, hsa-miR-363-3p, hsa-miR-367-3p, hsa-miR-367-5p, hsa-miR-3671, hsa-miR-3678-3p, hsa-miR-3680-3p, hsa-miR-3686, hsa-miR-3691-3p, hsa-miR-370-3p, hsa-miR-3714, hsa-miR-372-3p, hsa-miR-373-3p,
hsa-miR-376a-3p, hsa-miR-376b-3p, hsa-miR-3908, hsa-miR-3913-5p, hsa-miR-3927-3p, hsa-miR-3935, hsa-miR-3941, hsa-miR-3977, hsa-miR-410-3p, hsa-miR-423-3p, hsa-miR-423-5p, hsa-miR-424-5p, hsa-miR-4260, hsa-miR-4271, hsa-miR-4274, hsa-miR-4284, hsa-miR-4291, hsa-miR-4294, hsa-miR-4309, hsa-miR-4310, hsa-miR-4313, hsa-miR-4314, hsa-miR-4320, hsa-miR-4418, hsa-miR-4429,
hsa-miR-4438, hsa-miR-4453, hsa-miR-4463, hsa-miR-4477a, hsa-miR-4482-3p, hsa-miR-4487, hsa-miR-449b-3p, hsa-miR-450a-1-3p, hsa-miR-450a-2-3p, hsa-miR-4519, hsa-miR-451b, hsa-miR-4524a-5p, hsa-miR-4524b-5p, hsa-miR-4534, hsa-miR-4537, hsa-miR-4538, hsa-miR-4641, hsa-miR-4643, hsa-miR-4646-5p, hsa-miR-4652-3p, hsa-miR-4659a-3p, hsa-miR-4659b-3p, hsa-miR-466, hsa-miR-4661-5p, hsa-miR-4668-5p,
hsa-miR-4670-3p, hsa-miR-4687-5p, hsa-miR-4710, hsa-miR-4724-5p, hsa-miR-4725-3p, hsa-miR-4726-3p, hsa-miR-4729, hsa-miR-4731-3p, hsa-miR-4733-5p, hsa-miR-4747-5p, hsa-miR-4778-5p, hsa-miR-4789-3p, hsa-miR-4789-5p, hsa-miR-4790-3p, hsa-miR-4796-3p, hsa-miR-4801, hsa-miR-486-5p, hsa-miR-494-3p, hsa-miR-495-3p, hsa-miR-497-5p, hsa-miR-5003-3p, hsa-miR-5004-5p, hsa-miR-5007-3p, hsa-miR-501-3p, hsa-miR-5010-3p,
hsa-miR-502-3p, hsa-miR-503-5p, hsa-miR-506-5p, hsa-miR-509-3-5p, hsa-miR-509-5p, hsa-miR-510-3p, hsa-miR-510-5p, hsa-miR-512-5p, hsa-miR-5194, hsa-miR-5196-5p, hsa-miR-519d-3p, hsa-miR-519d-5p, hsa-miR-520a-3p, hsa-miR-520b-3p, hsa-miR-520c-3p, hsa-miR-520d-3p, hsa-miR-520e-3p, hsa-miR-526b-3p, hsa-miR-545-3p, hsa-miR-548aa, hsa-miR-548ah-5p, hsa-miR-548ap-3p, hsa-miR-548as-3p, hsa-miR-548at-3p, hsa-miR-548ay-3p,
hsa-miR-548c-3p, hsa-miR-548l, hsa-miR-548n, hsa-miR-548p, hsa-miR-548t-3p, hsa-miR-5572, hsa-miR-5589-3p, hsa-miR-5590-3p, hsa-miR-562, hsa-miR-5680, hsa-miR-5688, hsa-miR-5695, hsa-miR-5697, hsa-miR-577, hsa-miR-580-5p, hsa-miR-582-5p, hsa-miR-600, hsa-miR-603, hsa-miR-605-3p, hsa-miR-607, hsa-miR-6072, hsa-miR-6074, hsa-miR-6128, hsa-miR-613, hsa-miR-619-3p,
hsa-miR-619-5p, hsa-miR-627-3p, hsa-miR-640, hsa-miR-646, hsa-miR-6504-3p, hsa-miR-6506-5p, hsa-miR-6511a-3p, hsa-miR-6511a-5p, hsa-miR-6511b-3p, hsa-miR-6513-5p, hsa-miR-6514-5p, hsa-miR-6516-5p, hsa-miR-656-3p, hsa-miR-664b-5p, hsa-miR-6731-5p, hsa-miR-6733-5p, hsa-miR-6734-5p, hsa-miR-6738-5p, hsa-miR-6739-5p, hsa-miR-6741-3p, hsa-miR-6746-3p, hsa-miR-6751-3p, hsa-miR-6763-5p, hsa-miR-6764-5p, hsa-miR-6765-3p,
hsa-miR-6778-3p, hsa-miR-6780b-5p, hsa-miR-6787-3p, hsa-miR-6788-5p, hsa-miR-6790-3p, hsa-miR-6791-3p, hsa-miR-6807-5p, hsa-miR-6810-5p, hsa-miR-6813-3p, hsa-miR-6814-5p, hsa-miR-6818-5p, hsa-miR-6821-3p, hsa-miR-6829-3p, hsa-miR-6831-5p, hsa-miR-6836-3p, hsa-miR-6838-5p, hsa-miR-6840-3p, hsa-miR-6853-3p, hsa-miR-6857-5p, hsa-miR-6878-5p, hsa-miR-6882-5p, hsa-miR-6889-3p, hsa-miR-6890-3p, hsa-miR-6891-3p, hsa-miR-6893-3p,
hsa-miR-7-1-3p, hsa-miR-7-2-3p, hsa-miR-708-3p, hsa-miR-7108-3p, hsa-miR-7109-3p, hsa-miR-7151-3p, hsa-miR-7156-3p, hsa-miR-7157-5p, hsa-miR-758-3p, hsa-miR-759, hsa-miR-7843-3p, hsa-miR-7851-3p, hsa-miR-8070, hsa-miR-8082, hsa-miR-8085, hsa-miR-8485, hsa-miR-873-3p, hsa-miR-887-5p, hsa-miR-892c-5p, hsa-miR-9-3p, hsa-miR-92a-3p, hsa-miR-92b-3p, hsa-miR-93-5p, hsa-miR-936, hsa-miR-95-5p,
hsa-miR-99a-5p
